GO term: branched-chain-amino-acid:2-oxoglutarate transaminase activity
Species: Rattus norvegicus
Database: Gene Ontology annotations
Description: Catalysis of the reaction: a branched-chain amino acid (L-leucine, L-isoleucine and L-valine) + 2-oxoglutarate = L-glutamate + a 2-oxocarboxylate derived from the branched-chain amino acid.
Identifier: GO:0004084
Synonyms: branched-chain amino acid aminotransferase activity; branched-chain-amino-acid transaminase activity
Parent terms: is a amino acid transaminase activity
Child terms with annotated genes: L-leucine:2-oxoglutarate transaminase activity (2); L-valine:2-oxoglutarate transaminase activity (2); L-isoleucine:2-oxoglutarate transaminase activity (2)
Aspect: molecular function
Evidence codes: IDA direct assay; IEA electronic annotation; ISO sequence orthology; TAS traceable author statement

Genes annotated directly (2):
- Bcat1 (branched chain amino acid transaminase 1): enables, TAS PMID:10686349; IDA PMID:8381418; IEA; ISO
- Bcat2 (branched chain amino acid transaminase 2): enables, IDA PMID:11171603; IDA PMID:11733007; IDA PMID:9165094; IEA; 1 more
